Organism: Homo sapiens
Source: Human Phenotype Ontology gene annotations

Genes with this phenotype in their diseases (1):
- COL2A1 (collagen type II alpha 1 chain): Kniest dysplasia (OMIM:156550)

Phenotype: Splayed epiphyses
Flaring (widening) of the epiphysis.
Identifier: HP:0200003
Synonyms: Splayed end part of bone
Parent terms: is a Abnormal epiphysis morphology
